Organism: Homo sapiens
Source: Human Phenotype Ontology gene annotations

Genes with this phenotype in their diseases (5):
- CHEK2 (checkpoint kinase 2): Osteosarcoma (ORPHA:668, very frequent)
- RASA1 (RAS p21 protein activator 1): Parkes Weber syndrome (ORPHA:90307, occasional)
- RB1 (RB transcriptional corepressor 1): Osteosarcoma (ORPHA:668, very frequent)
- TP53 (tumor protein p53): Osteosarcoma (ORPHA:668, very frequent)
- TRIP11 (thyroid hormone receptor interactor 11): achondrogenesis type IA (OMIM:200600)

Further genes annotated to more specific terms (19):
BMP1, CFAP410, COL10A1, COL11A2, COL2A1, COMP, CSPP1, DNAJC21, EZH2, FGFR3, GINS3, GNPNAT1, KIAA0586, PAM16, SBDS, SETBP1, SRP54, TRPV4, UFSP2

Phenotype: Abnormal femoral metaphysis morphology
An anomaly of the femoral metaphysis.
Identifier: HP:0006489
Synonyms: Abnormality of the femoral metaphysis
Parent terms: is a Abnormal femur morphology; is a Abnormal lower-limb metaphysis morphology
Child terms with annotated genes: Flared femoral metaphysis (5); Wide femoral metaphysis (8); Abnormal proximal femoral metaphysis morphology (9); Abnormal distal femoral metaphysis morphology (7)
